Tick-Borne Encephalitis
Homo sapiens, DisGeNET, all sources

UMLS: C0014061
Class: Disease or Syndrome

Score below 0.1, mostly text-mined (59):
- IL10 (interleukin 10)
- ERVK-6 (endogenous retrovirus group K member 6, envelope)
- TLR3 (toll like receptor 3)
- ERVK-32 (endogenous retrovirus group K member 32, envelope)
- CCR5 (C-C motif chemokine receptor 5)
- IFNL3 (interferon lambda 3)
- PTPN11 (protein tyrosine phosphatase non-receptor type 11)
- CCL4 (C-C motif chemokine ligand 4)
- CCL5 (C-C motif chemokine ligand 5)
- IVNS1ABP (influenza virus NS1A binding protein)
- CD209 (CD209 molecule)
- CRP (C-reactive protein)
- IL5 (interleukin 5)
- CXCL8 (C-X-C motif chemokine ligand 8)
- CCL3 (C-C motif chemokine ligand 3)
- RSAD2 (radical S-adenosyl methionine domain containing 2)
- ANXA13 (annexin A13)
- STS (steroid sulfatase)
- AVP (arginine vasopressin)
- CD48 (CD48 molecule)
- CSF2 (colony stimulating factor 2)
- DSC3 (desmocollin 3)
- ENO2 (enolase 2)
- GC (GC vitamin D binding protein)
- CXCL1 (C-X-C motif chemokine ligand 1)
- CXCL2 (C-X-C motif chemokine ligand 2)
- HMGB1 (high mobility group box 1)
- HSPA4 (heat shock protein family A (Hsp70) member 4)
- IFNAR1 (interferon alpha and beta receptor subunit 1)
- IL1B (interleukin 1 beta)
- IL2 (interleukin 2)
- CXCR2 (C-X-C motif chemokine receptor 2)
- IRF3 (interferon regulatory factor 3)
- LAMC2 (laminin subunit gamma 2)
- LTF (lactotransferrin)
- MAPT (microtubule associated protein tau)
- MIF (macrophage migration inhibitory factor)
- CXCL9 (C-X-C motif chemokine ligand 9)
- MMP9 (matrix metallopeptidase 9)
- PEPD (peptidase D)
- RAF1 (Raf-1 proto-oncogene, serine/threonine kinase)
- S100A1 (S100 calcium binding protein A1)
- S100B (S100 calcium binding protein B)
- SAT1 (spermidine/spermine N1-acetyltransferase 1)
- CCL2 (C-C motif chemokine ligand 2)
- CCL20 (C-C motif chemokine ligand 20)
- TIA1 (TIA1 cytotoxic granule associated RNA binding protein)
- TIAL1 (TIA1 cytotoxic granule associated RNA binding protein like 1)
- TLR2 (toll like receptor 2)
- TNF (tumor necrosis factor)
- OASL (2'-5'-oligoadenylate synthetase like)
- TNFRSF11A (TNF receptor superfamily member 11a)
- CCL4L2 (C-C motif chemokine ligand 4 like 2)
- ERVW-1 (endogenous retrovirus group W member 1, envelope)
- IL22 (interleukin 22)
- ARID1B (AT-rich interaction domain 1B)
- IL17F (interleukin 17F)
- CCL4L1 (C-C motif chemokine ligand 4 like 1)
- ERVK-20 (endogenous retrovirus group K member 20)
